IQCF2 (Homo sapiens): relations recorded in curated interaction databases

IQCF2 interacts with AKAP11 (BioGRID) [PMID 33961781]; BAG5 (BioGRID) [PMID 33961781]; BIRC6 (BioGRID) [PMID 33961781]; CETN3 (BioGRID) [PMID 33961781]; CST8 (BioGRID) [PMID 33961781]; GET4 (BioGRID) [PMID 33961781]; GRN (IntAct) [PMID 32814053]; HERC1 (BioGRID) [PMID 33961781]; HSPA2 (BioGRID) [PMID 33961781]; HSPA8 (BioGRID) [PMID 33961781]; KIF1B (IntAct) [PMID 32814053]; LONRF1 (IntAct/BioGRID) [PMID 25416956]; MCM3AP (BioGRID) [PMID 33961781]; MDM2 (BioGRID) [PMID 33961781]; PASK (BioGRID) [PMID 33961781]; PRKAR1B (BioGRID) [PMID 33961781]; PRPS1 (IntAct) [PMID 32814053]; PTEN (BioGRID) [PMID 30631154]; RNF11 (IntAct) [PMID 32814053]; RNF31 (BioGRID) [PMID 33961781]; STIL (BioGRID) [PMID 33961781]; SUGP2 (BioGRID) [PMID 33961781]; TAF1 (BioGRID) [PMID 33961781]; TAX1BP1 (BioGRID) [PMID 33961781]; TRAFD1 (BioGRID) [PMID 33961781].
IQCF2 interacts with TUBA1A (BioGRID) [PMID 33961781]; UXT (BioGRID) [PMID 33961781]; WFS1 (IntAct) [PMID 32814053].